Organism: Mus musculus
Source: singleCellBase
Tissue: Spleen

Markers, PMID 32150623 (7):
- Cd8
- Cxcr5 (C-X-C motif chemokine receptor 5)
- Pdcd1 (programmed cell death 1)
- Tcf7 (transcription factor 7, T cell specific)
- Tox (thymocyte selection-associated high mobility group box)
- Tbx21 (T-box 21)
- Gzmb (granzyme B)

Cell type: Terminally differentiated tex_cells, Spleen
Papers: Trib1 regulates T cell differentiation during chronic infection by restraining the effector program
